Organism: Homo sapiens
Source: Human Phenotype Ontology gene annotations
Further genes annotated only to more specific terms: 1025

Genes with this phenotype in their diseases (6):
- DIS3L2 (DIS3 like 3'-5' exoribonuclease 2): Perlman syndrome (ORPHA:2849, very frequent)
- HIC1 (HIC ZBTB transcriptional repressor 1): Miller-Dieker syndrome (ORPHA:531, very frequent)
- PAFAH1B1 (platelet activating factor acetylhydrolase 1b regulatory subunit 1): Miller-Dieker syndrome (ORPHA:531, very frequent)
- UBE3B (ubiquitin protein ligase E3B): Oculocerebrofacial syndrome, Kaufman type (ORPHA:2707, frequent)
- YWHAE (tyrosine 3-monooxygenase/tryptophan 5-monooxygenase activation protein epsilon): Miller-Dieker syndrome (ORPHA:531, very frequent)
- ZNHIT3 (zinc finger HIT-type containing 3): PEHO syndrome (ORPHA:2836, very frequent)

Phenotype: Abnormal upper lip morphology
An abnormality of the upper lip.
Identifier: HP:0000177
Synonyms: Abnormality of upper lip
Parent terms: is a Abnormal lip morphology
Child terms with annotated genes: Short upper lip (14); Cleft upper lip (169); Abnormality of the philtrum (773); Abnormality of upper lip vermillion (502); Long upper lip (8); Upper lip pit (1)
